Organism: Homo sapiens
Source: Harmonizome dataset DISEASES Text-mining Gene-Disease Association Evidence Scores 2025
Set type: disease
Association: gene-disease associations from automated text-mining of biomedical literature
Measurement: association by text-mining

Genes (71):
- MIP (major intrinsic protein of lens fiber)
- CRYGS (crystallin gamma S)
- BFSP2 (beaded filament structural protein 2)
- GJA8 (gap junction protein alpha 8)
- BFSP1 (beaded filament structural protein 1)
- GJA3 (gap junction protein alpha 3)
- CRYGB (crystallin gamma B)
- LCTL (lactase like)
- TRPV4 (transient receptor potential cation channel subfamily V member 4)
- AQP5 (aquaporin 5)
- CRYGD (crystallin gamma D)
- FN3K (fructosamine 3 kinase)
- FOXE3 (forkhead box E3)
- KERA (keratocan)
- RNMT (RNA guanine-7 methyltransferase)
- TRPV1 (transient receptor potential cation channel subfamily V member 1)
- SOX3 (SRY-box transcription factor 3)
- PRB1 (proline rich protein BstNI subfamily 1)
- TMOD1 (tropomodulin 1)
- CRYBB2 (crystallin beta B2)
- CRYBB1 (crystallin beta B1)
- HEYL (hes related family bHLH transcription factor with YRPW motif like)
- BCAP29 (B cell receptor associated protein 29)
- ACTRT1 (actin related protein T1)
- RHO (rhodopsin)
- AXL (AXL receptor tyrosine kinase)
- PRRG2 (proline rich and Gla domain 2)
- PAX6 (paired box 6)
- LGSN (lengsin, lens protein with glutamine synthetase domain)
- ARMC1 (armadillo repeat containing 1)
- MAB21L1 (mab-21 like 1)
- POTEC (POTE ankyrin domain family member C)
- RELT (RELT TNF receptor)
- HCFC1 (host cell factor C1)
- RPE65 (retinoid isomerohydrolase RPE65)
- CPNE6 (copine 6)
- C3orf18 (chromosome 3 open reading frame 18)
- ALKAL1 (ALK and LTK ligand 1)
- CRYBB3 (crystallin beta B3)
- CRYGA (crystallin gamma A)
- FN1 (fibronectin 1)
- ALKAL2 (ALK and LTK ligand 2)
- OPN4 (opsin 4)
- EPHA2 (EPH receptor A2)
- CRYBA4 (crystallin beta A4)
- CRYAA (crystallin alpha A)
- IRX6 (iroquois homeobox 6)
- INS (insulin)
- CRYBA1 (crystallin beta A1)
- IRX3 (iroquois homeobox 3)
- CHST3 (carbohydrate sulfotransferase 3)
- ALB (albumin)
- LTK (leukocyte receptor tyrosine kinase)
- PRX (periaxin)
- FBN1 (fibrillin 1)
- EPHA1 (EPH receptor A1)
- DCN (decorin)
- CRYBA2 (crystallin beta A2)
- ANK2 (ankyrin 2)
- IPO5 (importin 5)
- RP1L1 (RP1 like 1)
- TSPAN10 (tetraspanin 10)
- TRPM3 (transient receptor potential cation channel subfamily M member 3)
- CNOT11 (CCR4-NOT transcription complex subunit 11)
- NYX (nyctalopin)
- ATL2 (atlastin GTPase 2)
- ECRG4 (ECRG4 augurin precursor)
- SERPINH1 (serpin family H member 1)
- LTF (lactotransferrin)
- AFG1L (AFG1 like ATPase)
- KBTBD12 (kelch repeat and BTB domain containing 12)

Gene list: Presbyopia
